microRNA set: Dpy19l3
Species: Mus musculus
Database: miEAA, miRTarBase mature

microRNAs (6):
- mmu-miR-149-5p
- mmu-miR-466b-3p
- mmu-miR-466c-3p
- mmu-miR-466p-3p
- mmu-miR-5098
- mmu-miR-804
